Set: GOBP_REGULATION_OF_PHOSPHORYLATION
Species: Mus musculus
Database: MSigDB 2026.2.Mm, GO biological process
Description: regulation of phosphorylation
Exact source: GO:0042325

Members (777):
Cactin, Tlr8, Adcyap1, Akap13, Tfap4, Map2k3, Wnk1, Fcer1a, Eif2ak1, Ptger3, Il31ra, Snx9, Hspa4, Braf, Map3k5, Cacul1, Prkn, Zzef1, Chrna3, Arr3, Nprl2, Garem1, Pten, Tsacc, Phactr1,
Fgr, Wnt5a, Kndc1, Ptpn6, Chga, Il2, Itpkb, Magi3, Cdc6, Jun, Cep43, Spink1, Dab1, Mas1, Mapk15, Tgfa, Rictor, Cryaa, Drd5, Rap2b, Ppia, Ppp1r15b, Tead1, Nf2, Mir26a-1,
Fbxo7, Map3k4, Pak1, Slit2, Daxx, Ehd4, Gprc5b, Taf7, Cimap3, Map2k2, Cdkn2c, Adar, Map4k2, Prl3d1, Mfsd8, Cd109, Itgb1, Insr, Ndufs4, Rtraf, Ptprz1, Etaa1, Ccdc88a, Grk3, Bmp4,
Mrnip, Ccnb1, Camkk1, Il12a, Areg, Gusb, Fndc1, Ttc36, Prkar2a, Ang6, Taok3, Drd1, Fgf8, Slc1a1, Mmd, Pard6a, Acp4, Ccn2, Fzd8, Mapkap1, Map3k1, Cemip, Emp2, Ptpn2, Dbndd2,
Stk38, Ltf, Cdkn1b, Il5, Pebp1, Wnt9b, Pdgfra, Ctdspl, Dynll1, Fgf4, Mcph1, Il15, Camkk2, Mllt1, Drd2, Birc3, Ang, Syk, Egfr, Kat2b, Rad51, Traf3ip1, Psen2, Vegfb, Ppp4c,
Ptpn5, Cln3, Nlrc5, Cntf, Tm9sf5, Mob1b, Deptor, Pkib, Tlr4, Gck, Cops8, Grk2, Rapgef2, Htr2a, Wnk4, C3, Trim65, Cav1, Cd3e, Gab1, Ncam1, Adarb1, Wnk3, Ercc6, Fam20a,
Slc11a1, Eef1a2, Spdya, Il11, C1qtnf9, Fiz1, Spry4, Mlst8, Stk11, Bccip, Sfrp2, Rps23rg1, Abi3, Sfn, Fshr, Adipor2, Cox11, Rapgef3, Trim6, Pycard, Fech, Hdac3, Stat2, Cdk12, Mcm7,
Prkdc, Ucn, Cenpe, Birc5, Cdk5r2, Agap2, Fzd4, Cd6, Pecam1, Lep, Card10, Reg1, Epm2a, Spn, Dapk1, Bag1, Eef2k, Tnfrsf4, Sash1, Kif14, Bax, Arhgef5, Nox4, Incenp, Ccnyl1,
Map2k7, Ptpn1, Niban1, Mad2l2, Hes1, Ret, Gjc2, Ggnbp2, Shb, Tardbp, Dstyk, Cdkn2a, Limch1, Chp1, Pim1, Rac1, Hnrnpu, Rap2c, Tlr6, Csf1, Fkbp8, Gpr39, Ldb1, Itgb3, Il9r,
Nrbf2, Osm, Cntn1, Rap1a, Akt1s1, Sema7a, Src, Fyn, Faxdc2, Mapk1, Bard1, Fgfr3, Rptor, Pard3, Fgf1, Yes1, Mstn, Arl2bp, Lmo4, Itln1, Tnk2, Hgs, Nop53, Hnf4a, Thbs4,
Dlg1, Phlpp1, Kras, Crh, Adipoq, Chek2, Vldlr, Igtp, Cnot9, Epha7, Zfyve28, Inppl1, Plaur, Nherf1, Errfi1, Mir26a-2, Trib3, Pxn, Hpx, Ppp5c, Gprc5a, Cdk2ap1, Dnaja1, Cd24a, Dok7,
Ighe, Map3k10, Prkar2b, Pkig, Cadm1, Thbs1, Smyd3, Il9, Nhlrc1, Gsk3b, Iqgap1, Fer, Ptk2b, Ripk2, Fem1a, Prom2, Vegfa, Ppp1r15a, Irgm2, Traf2, Dyrk1a, Hsph1, Ripk1, Flt4, Insm1,
Dtnbp1, Ibtk, Tcl1, Tpx2, Dab2, Socs1, Xbp1, Rspo1, Rb1, Cd80, Hspb1, Adnp, Prkce, Coro1c, Ankle2, Thpo, Stil, Ep300, Tpd52l1, Senp2, Rgs14, Apc, Cdk5, Trib2, Ptk6,
Ajuba, Raf1, Sh2d1b2, Cadm4, Ctdsp2, Ereg, Fgd4, Eng, Lif, Sirt2, Glmn, Tsc1, 2610042L04Rik, Ctdsp1, Srcin1, Atxn1, Tada3, Cxcr2, Dusp6, Casp3, Pbk, Cnot7, Calca, L1cam, Il18,
Sqstm1, Apln, Hdac6, Nek7, Ddr2, Apoa1, Met, Axin1, Gckr, Pdcl3, Adora2a, Gadd45g, Pik3cg, Tsg101, Ect2, Lonp1, Traf6, Nf1, Gskip, Stk4, Midn, Bdkrb2, Strada, Dag1, Stradb,
Nek10, Prlr, Ptpn13, Unc119, Sfrp1, Hmga2, Vps25, Lck, Cdk5rap2, Hmgcr, Prpsap1, Hrg, Sfrp5, Csf1r, Mapk8ip1, Cab39, Hipk3, Il21, Fzd1, Ager, Akt2, Pcp4, Zfp592, Hus1, Cdk5rap3,
Lyn, Cxcr4, Cd4, Ptprc, Tspan9, Axin2, Dmtn, Nras, Ifnar1, Ppp1r9b, Bdkrb1, Il13, Il22, Pfkfb1, Pdcd10, Ezh2, Stox1, Eif2ak3, Brat1, Atf2, Ptprj, Spry1, Aida, Ednra, Prr5l,
Fzd5, Cd300a, Kdr, Tiam1, Icam1, Large1, Syap1, Cep85, Npm1, Il13ra1, Ins2, Angpt1, Sez6l, Ubash3b, Pik3r5, Fgfr1, Ppp2ca, Prkca, Kirrel2, Fgf10, Parp9, Hbegf, Lrrn3, Gsk3a, Tirap,
Sdc4, Il1b, Reg3b, Pink1, Inca1, Klhl31, Tek, Ccny, Il22ra2, Nup62, Tnfrsf14, Cdon, Ddrgk1, Pik3ca, Map3k7, Hbb-bs, Mmp9, Zbed3, Ip6k2, Hspa2, Fmr1, Rgma, Blm, Vangl2, Ctnnd1,
Inpp5j, Tbx1, Nod2, Ppm1e, Tmem102, Chmp6, Tab1, Tspyl2, Bank1, Rbl1, Tnf, Cdk5rap1, Mettl13, Arhgef2, Ceacam1, Srpx2, Hgf, Tmed2, Gstp2, Ralbp1, Spag9, Prkar1a, Sirt1, Ang5, Zc3h12a,
Nedd9, Bcl10, Bag4, Angpt4, Pdcd4, Il3, Sh3bp5, Pla2g6, Pin1, Zfp418, Arrb2, Slfn1, Psmd10, Mydgf, Abi2, Tlr9, Csk, Flt1, Aurkb, Pkia, Fzd7, Grb10, Igfbp3, Als2, Mapk8ip3,
Sesn2, Maged1, Gbp4, Prkd1, Il4, Ctf1, Tlr7, Lats2, Ldb2, Prkrip1, Camp, Zgpat, Ppp2r5d, Mapk9, Il7, Ang4, Map2k1, Mapk7, Musk, Isl1, Ppp2r5b, Kit, Tnfrsf18, Spry2, Erbb4,
Tlr1, Kitl, Prr5, Tab2, Tigar, Mst1, Rack1, Map3k11, Fn1, Chrna7, Pax6, Zfp622, Adcy10, Dscam, Akt1, Fgf15, Men1, Zeb2, Acvr2a, Slamf8, Trp73, Zfp91, Agtr1a, Gstp1, Ighm,
Atxn7, Clip3, Atg14, Wnt1, Bmp2, Ankrd54, Ednrb, Gas6, Ptgis, Pik3r1, Flt3, Ropn1l, Cdca8, Rad17, Tada2a, Anxa2, Arrb1, Hipk2, Firrm, Ilk, Sdcbp, Wdr24, Lrp8, Wdfy2, Ppargc1a,
Pdgfa, Phip, Rasgrp1, Ang2, Fgd2, P2rx7, Rap2a, Prdx3, Irgm1, Prkcz, Cdc25b, Samsn1, Pdgfc, Lime1, Hnf1a, Pik3r6, Il6, Lox, Uvrag, Vegfc, Gadd45a, Bcar3, Iqgap3, Bmp7, Mmd2,
Notch2, Cck, Kdm4d, Il34, Bcl2, Reln, Fgf2, Cspg4, Capzb, Lats1, Spatc1l, Spdye4a, Smpd3, Ghr, Rassf2, Pibf1, Clec7a, Pdgfb, Kirrel1, Kctd20, Nolc1, Itgb2, Ripk3, C9orf72, Il4ra,
Wnt3a, Wdr59, Erbb2, Gper1, Cib1, Lrrk1, Gadd45b, Sema4d, Dvl1, Ifng, Rbl2, Impact, Epo, Ogt, Nptn, Ntrk2, Pde4d, Psen1, Tsc2, Traf4, Nrp1, Sox9, Dusp12, Ror2, Bak1,
Cnksr3, Agt, Socs4, Abi1, Araf, Rarres2, Egf, Mst1r, Peli2, Wee2, Cripto, Hsp90ab1, Flt3l, Ksr1, Pkn1, Rabgef1, Sh2d1b1, Aktip, Mif, Ptpn22, Trib1, Socs5, Igf1, Map2k4, Higd1a,
Gfra2, Mir26b, Tom1l1, Prkcd, Ropn1, Dnajc3, Adcy8, Socs3, Inhba, Nnt, Sphk1, Prkaa1, Mob2, Rps6kb1, Mt3, Akap5, Eif4g3, Fbln1, Fgf7, Rb1cc1, Irs1, Eif2ak4, Jak2, Crebl2, Plpp3,
Ncl, Tnfsf18, Paqr3, Smg8, Sptbn4, Cdk5r1, Odam, Prkar1b, Nppa, Card14, Dhx34, Parp14, Mtor, Fgf18, Thy1, Nrg1, Hmgb1, Trpt1, Fabp4, Ppp2r3c, Grk1, Celsr3, Lilra5, Il1rn, Pdgfd,
Rgn, Sez6l2, Bdnf, Sez6, Itgb1bp1, Fbh1, Pdgfrb, Nsd1, Gnas, Plec, Trpc5, Dvl2, Plxnb2, Cdkn1a, Aif1, Dusp7, Cass4, Jtb, Trpc6, Itgb2l, Dusp10, Map2k6, Ube2k, Rhoa, Inpp5k,
Ngf, Cav3
